Set: Liver Diseases, Parasitic
Species: Homo sapiens
Database: Harmonizome dataset CTD Gene-Disease Associations
Link: http://ctdbase.org/detail.go?type=disease&acc=MESH:D008109
Set type: disease
Association: gene-disease associations by manual literature curation
Measurement: association by literature curation

Genes (9):
KRAS, CYP2A6, TP53, PEG3, SMAD4, GNAS, ROBO2, KMT2C, RNF43
